Organism: Homo sapiens
Source: Enrichr library Rare Diseases GeneRIF ARCHS4 Predictions
Set type: genes associated with a disease
Resource: https://www.ncbi.nlm.nih.gov/gene/about-generif

Genes (200):
ABCC1, ABL1, ACTN1, ACTN4, ADAM9, AFAP1, AGRN, AKT1, AKT1S1, ANAPC2, ANKRD52, AP2B1, AP3D1, APH1A, APP, ARHGAP35, ARHGEF11, ARHGEF17, ATN1, ATXN2L, BAG6, BCAR1, BCL9L, BLTP2, CALR,
CAPNS1, CARM1, CCAR2, CD151, CD276, CD81, CDC42BPB, CDC42EP1, CENPB, CEP170B, CHPF, CHPF2, CIC, CKAP4, CLIC4, CLIP2, CLPTM1, CNOT12, CRTAP, CTNNA1, CUEDC1, CYFIP1, DAG1, DAPK3, DDR1,
DVL3, DYNC1H1, EFEMP2, EIF4G1, ERF, EVC, EXOC7, FAM168A, FAM168B, FBXL19, FKBP10, FLII, FLNA, FSCN1, GALNT2, GANAB, GCN1, GNA12, GNB1, GNB2, GPC1, GPR107, GRINA, GTF3C1, HCFC1,
HDLBP, HNRNPL, HNRNPUL1, HUWE1, INCENP, INF2, INPPL1, INTS1, ITGB5, KDM5C, KHSRP, KIRREL1, LAMB2, LAMC1, LAMP1, LLGL1, LMNA, LMNB2, LRP1, LRRC59, LZTS2, MAN1B1, MAP4, MEGF8, MINK1,
MLLT1, MMP14, MOGS, MPRIP, MRC2, MTCL2, MTSS2, MYH9, MYO1C, MYOF, NACC1, NACC2, NCOR2, NDST1, NELFB, NFE2L1, NIBAN2, NOMO1, NUCB1, NUMA1, PCDHGC3, PCNX3, PHRF1, PIEZO1, PIP5K1C,
PKM, PLCG1, PLEKHM2, PLOD1, PLOD3, PLXNA1, PLXNB2, POFUT2, PRKCSH, PRPF8, PRR12, PRRC2A, PRRC2B, PTK7, PTMS, PTPA, PTPN11, PTPN23, PTPRS, PXDN, RAB11FIP5, RAB35, RAD23B, RAI1, RANGAP1,
RHBDF1, RPTOR, SBF1, SCAF1, SCARF2, SCRIB, SDF4, SEC16A, SEC61A1, SELENON, SENP3, SEPTIN9, SERPINH1, SH3BP4, SH3PXD2A, SH3PXD2B, SHC1, SKI, SLC12A4, SLC39A7, SLC4A2, SMG5, SPTAN1, SREBF2, STRN4,
SUPT6H, SYDE1, SZRD1, TAOK2, TBC1D9B, TEAD1, TIMP2, TMEM184B, TMEM63B, TNPO2, TNRC18, TPM4, TRIM28, TRIO, TRRAP, TTYH3, U2AF2, UBA1, UPF1, USP5, VIM, WDR1, YKT6, ZC3H7B, ZDHHC5

Set: Oligoastrocytoma
